# cep55

Organism: Homo sapiens
Source: Harmonizome dataset GeneRIF Biological Term Annotations
Set type: biological term
Association: gene-biological term associations from literature-supported statements describing functions of genes
Measurement: association by literature curation

centrosomal protein 55kDa.  (NCBI Entrez Gene Database, 55165)

Genes (16):
HELLS, CEP55, PIN1, CDK1, RACGAP1, ROCK1, TSG101, FOXM1, IQGAP1, TP53, MAPK1, KIF23, TEX14, CD2AP, PLK1, PDCD6IP
